# AHCTF1 (AT-hook containing transcription factor 1)

Organism: Homo sapiens
Source: ChEA3 tissue library, liver
Content: genes co-expressed with the factor in samples of this tissue

Co-expressed genes (300):
HEATR1 ICE1 MGA SMCHD1 RAB3GAP2 TASOR2 CCNT1 ZFR RANBP2 TOPBP1 UBR5 TPR SETX XPO1 SENP1 SETD2 UBXN7 NAA25 RLIM NUP205 CKAP5 IPO7 PDS5A SBNO1 NCOA3
CNOT1 POLA1 CEP295 RICTOR QSER1 MSH6 USP9X PTBP3 U2SURP NIPBL NUP153 ANAPC1 HIPK1 TOP2B USP37 BAZ1B STRN USP34 KDM3B NUP98 APC EPRS1 ECPAS BRWD3 BCLAF1
CBL FUBP1 DHX9 TEX10 TNPO1 TRIP12 DHX15 RNF169 TASOR CPSF2 RBM27 OSBPL8 XPO4 RC3H2 ZFC3H1 RALGAPB E2F3 CHML RCOR1 CHD8 GTF3C4 RFWD3 CAND1 HNRNPU DNM1L
SYNCRIP SF3B3 NF1 PIKFYVE MATR3 FXR1 CEP97 SMC3 NUP160 MKLN1 NSD1 ITPR1 B3GALNT2 MTR NR2C2 URB2 CLASP2 SP1 NUP133 EMSY DDX21 NAA15 CEP350 SMCR8 ADAM17
SMARCC1 GMPS SMARCA5 UTP20 CSDE1 INO80 TCERG1 HAUS6 SART3 EIF4B HUWE1 KPNB1 BIRC6 NEMP1 FER ARID2 KDM5A SCAF11 TCF20 DMXL1 SERBP1 TTF2 PRR14L STIL WNK1
TNKS DIS3 CPSF6 PDS5B CAPRIN1 CBX5 WAC BBX DHX8 G3BP1 SUPT16H LIN9 TEAD1 NUP58 ZBTB34 UBR1 BOD1L1 PICALM ARHGAP21 BRIP1 RB1 ZNF678 COG5 LCOR GEMIN5
ANKIB1 CHD1 ATAD2B IREB2 AQR TARS1 SLMAP MIB1 MTREX RIF1 PBRM1 NUDT21 DDX3X KNTC1 TAF2 PRKDC WAPL SCAF8 VIRMA ADNP2 CSE1L AP4E1 KIDINS220 ASXL2 EIF3A
GPATCH11 PPP6R3 SLK TMED8 SMARCAD1 GART ZNF207 MASTL HNRNPC FANCI CEP128 GPATCH2L NUP50 FAM13B CEP192 ERBIN RLF AKAP10 CHD4 CAMSAP1 ASCC3 ATR AGFG1 VPS13C PTAR1
SRPK1 TLK2 STAG1 ZBTB11 VPS13A MRE11 SOCS4 SMC2 CCDC14 CLTC MYCBP2 TICRR RBM12B TCF12 BTAF1 CEP135 KPNA4 NPAT MSH2 KIF20B ACAP2 AKAP11 RAPGEF6 PPP1R12A KIAA1143
CIP2A TRIM33 DTL WDR26 KIF5B CENPI MED13L HNRNPR LARS1 NPM1 NCAPG2 DYNC1H1 POLR2B KIF14 LMNB1 DNAJC13 CTDSPL2 FOXJ3 CDCA2 MFAP3 ATP7A DIP2B RBM12 RAD18 YEATS2
NSD2 LNPEP VN1R81P GAPVD1 KIF23 PRKD3 MED23 LIN54 ARFGEF2 CENPF PRKCI BTBD7 PSME4 ARHGAP11A USP24 NCAPD2 EXO1 USP25 RP11-536L3.4 SON ATRX PTPN11 SMC4 CDC42BPA ZZZ3
SLF1 MARCHF6 SPAG9 WDHD1 ARPP19 USP1 SLC4A7 ANKRD27 RPAP3 ASPM SYNJ1 USP32P3 SPDL1 CAMSAP2 NUP107 DCAF16 DICER1 PPAT DHX40 MIS18BP1 BRCA2 CPAP APAF1 SUZ12 AGO2
